Organism: Homo sapiens
Source: miEAA, MNDR precursor

microRNAs (18):
- hsa-mir-1180
- hsa-mir-1236
- hsa-mir-1247
- hsa-mir-1287
- hsa-mir-511
- hsa-mir-545
- hsa-mir-582
- hsa-mir-589
- hsa-mir-600
- hsa-mir-611
- hsa-mir-619
- hsa-mir-627
- hsa-mir-635
- hsa-mir-641
- hsa-mir-654
- hsa-mir-662
- hsa-mir-769
- hsa-mir-935

microRNA set: Pemphigus benign familial
